Gene set: morocco
Species: Homo sapiens
Database: Harmonizome dataset GeneRIF Biological Term Annotations
Set type: biological term
Association: gene-biological term associations from literature-supported statements describing functions of genes
Measurement: association by literature curation

Genes (7):
BRCA2 CLN6 CYBB IFNL3 LDLR NCF1 NCF2
